# peptidyl-tyrosine modification (GO:0018212)

Organism: Drosophila melanogaster
Source: FlyEnrichr library GO Biological Process 2018
Set type: genes annotated to a Gene Ontology biological process

Genes (14):
- Abl (Abl tyrosine kinase)
- Ack (Activated Cdc42 kinase)
- Btk (Bruton tyrosine kinase)
- Csk (C-terminal Src kinase)
- Ptp61F (Protein tyrosine phosphatase 61F)
- Ptpmeg (Protein tyrosine phosphatase Meg)
- Ptpmeg2 (Protein tyrosine phosphatase Meg2)
- sev (sevenless)
- smal (smoke alarm)
- Src42A (Src oncogene at 42A)
- Src64B (Src oncogene at 64B)
- Tie (Tie-like receptor tyrosine kinase)
- Tpst (Tyrosylprotein sulfotransferase)
- Wee1 (Wee1 kinase)
